Hyperbilirubinemia
Homo sapiens, Comparative Toxicogenomics Database

Identifier: MESH:D006932

Marker or mechanism genes (5):
- ABCC2 (ATP binding cassette subfamily C member 2): PMID 16611851
- CSF3 (colony stimulating factor 3): PMID 8602625
- SLCO1B2: PMID 18296417
- TNF (tumor necrosis factor): PMID 10379864
- UGT1A1 (UDP glucuronosyltransferase family 1 member A1): PMID 20194756, 21983082, 23950218, 25370011, 27060662
